Organism: Homo sapiens
Source: Human Phenotype Ontology gene annotations

Genes with this phenotype in their diseases (7):
- ABCD4 (ATP binding cassette subfamily D member 4): methylmalonic acidemia with homocystinuria, type cblJ (OMIM:614857, occasional)
- LMBRD1 (LMBR1 domain containing 1): methylmalonic aciduria and homocystinuria type cblF (OMIM:277380)
- MMACHC (metabolism of cobalamin associated C): methylmalonic aciduria and homocystinuria type cblC (OMIM:277400, 3/3)
- MMADHC (metabolism of cobalamin associated D): methylmalonic aciduria and homocystinuria type cblD (OMIM:277410)
- MTR (5-methyltetrahydrofolate-homocysteine methyltransferase): methylcobalamin deficiency type cblG (OMIM:250940, 2/2)
- MTRR (5-methyltetrahydrofolate-homocysteine methyltransferase reductase): methylcobalamin deficiency type cblE (OMIM:236270)
- PRDX1 (peroxiredoxin 1): methylmalonic aciduria and homocystinuria type cblC (OMIM:277400, 3/3)

Phenotype: Decreased methionine synthase activity
A reduction in methionine synthase activity.
Identifier: HP:0003524
Synonyms: Decreased activity of methionine synthase; Methionine synthase activity decreased; Methionine synthase deficiency; Reduced methionine synthase activity
Parent terms: is a Abnormal circulating enzyme concentration or activity
